Organism: Xenopus tropicalis
Source: Alliance of Genome Resources disease annotations
Evidence codes: IEA electronic annotation

Associated genes (1):
- csf1r (colony stimulating factor 1 receptor): implicated via orthology, IEA based on csf1ra (Dre)

Disease: CSF1R-related brain malformation and osteopetrosis
A neuroaxonal dystrophy that has material basis in heterozygous mutations in CSF1R and causes adult-onset leukoencephalopathy with axonal spheroids and pigmented glia, characterized by progressive cognitive and motor impairment and seizures in the fourth to fifth decade of life.
Identifier: DOID:0070343
Synonyms: infantile osteopetrosis and neuronal storage disease; osteopetrosis and infantile neuroaxonal dystrophy; osteoporosis and infantile neuroaxonal dystrophy; prenatal axonal dystrophy and osteopetrosis
Parent terms: is a osteopetrosis; is a neuroaxonal dystrophy
